Organism: Mus musculus
Source: miEAA, miRTarBase mature

microRNAs (1):
mmu-miR-15a-5p

microRNA set: Syndig1
